Organism: Rattus norvegicus
Source: Rat Genome Database disease ontology annotations
Evidence codes: ISO sequence orthology

Genes annotated directly (20):
- Abca1 (ATP binding cassette subfamily A member 1): ISO from CTD PMID:16030523; ISO from ClinVar PMID:19743957
- Adrb2 (adrenoceptor beta 2): ISO PMID:17020471
- Ampd1 (adenosine monophosphate deaminase 1): ISO from ClinVar PMID:25741868
- Apoa1 (apolipoprotein A1): ISO PMID:9699897
- Apoa2 (apolipoprotein A2): ISO from CTD PMID:12522687
- Apoa4 (apolipoprotein A4): ISO from CTD PMID:16030523
- Apob (apolipoprotein B): ISO from OMIM; ISO from ClinVar PMID:10208479; ISO from ClinVar PMID:10388479; 14 more
- Apoc3 (apolipoprotein C3): ISO from CTD PMID:16030523
- Apoe (apolipoprotein E): ISO from CTD PMID:16030523
- Ghr (growth hormone receptor): ISO from ClinVar PMID:11502828
- Hmgcr (3-hydroxy-3-methylglutaryl-CoA reductase): ISO from CTD PMID:12477733
- Ldlr (low density lipoprotein receptor): ISO from ClinVar PMID:1000167; ISO from ClinVar PMID:10064736; ISO from ClinVar PMID:10090473; 46 more
- Ldlrap1 (low density lipoprotein receptor adaptor protein 1): ISO PMID:17380167
- Lipc: ISO from CTD PMID:16030523
- Lpl (lipoprotein lipase): ISO from CTD PMID:16030523
- Mmp9 (matrix metallopeptidase 9): ISO PMID:16280123
- Mttp (microsomal triglyceride transfer protein): ISO PMID:17215532
- Pcsk9: ISO from ClinVar PMID:10357843; ISO from ClinVar PMID:11668641; ISO PMID:12730697; 3 more | severity, ISO PMID:15772090
- Pon1 (paraoxonase 1): ISO from CTD PMID:16030523
- Pon2 (paraoxonase 2): ISO from CTD PMID:16030523

Further genes annotated to more specific terms (54):
Abca5, Abca8, Agk, Agmo, Agpat5, Apoe<em1Ejt>, Apoe<em1Sage>, Atg4d, Atp8a1, Bpnt1, Cckbr, Dgkg, Dgkh, Ephx2, Esco2, Ffar1, Fnta, Gk, Gpd1, Hacl1, Inpp4b, Inpp5f, Lactb, Mbtps2, Mefv,
Mib1, Napepld, Ocrl, Olr1, Oxsm, Pibf1, Pik3c2g, Pikfyve, Pip5k1b, Pla1a, Plcb4, Plekha3, Plekha5, Ppara, Ppp1r17, Rbp4, Rchy1, Samd8, Serpine1, Slc27a2, Smarca4, Sptlc2, Spty2d1, Sqle, St6galnac1,
St6galnac5, Stap1, Uggt1, Zglp1

Disease: Hyperlipoproteinemia Type II
A group of familial disorders characterized by elevated circulating cholesterol contained in either LOW-DENSITY LIPOPROTEINS alone or also in VERY-LOW-DENSITY LIPOPROTEINS (pre-beta lipoproteins).
Identifier: DOID:9005519
Synonyms: Autosomal Dominant Hypercholesterolemia; autosomal dominant hypercholesterolemias; Essential Hypercholesterolemia; Essential Hypercholesterolemias; Familial Combined Hyperlipoproteinemia; Familial Combined Hyperlipoproteinemias
Parent terms: is a Hyperlipoproteinemias
Child terms with annotated genes: familial hypercholesterolemia (62); Familial Hyperbeta- and Prebetalipoproteinemia (1); Hyperapobetalipoproteinemia (2)
